aminophospholipid transport
Sus scrofa, Gene Ontology annotations

The directed movement of aminophospholipids into, out of or within a cell, or between cells, by means of some agent such as a transporter or pore. Aminophospholipids contain phosphoric acid as a mono- or diester and an amino (NH2) group.

Identifier: GO:0015917
Parent terms: is a phospholipid transport; is a nitrogen compound transport
Child terms with annotated genes: aminophospholipid translocation (4)
Aspect: biological process
Evidence codes: IEA electronic annotation

Genes annotated directly (2):
- CDC50B (cell division cycle 50 P4-ATPase accessory subunit B): involved in, IEA
- CDC50A (cell division cycle 50 P4-ATPase accessory subunit A): involved in, IEA

Further genes annotated to more specific terms (2):
ATP8A1 ATP11A
